TG(22:2(13Z,16Z)/22:4(7Z,10Z,13Z,16Z)/22:5(4Z,7Z,10Z,13Z,16Z))
Homo sapiens, Harmonizome dataset HMDB Metabolites of Enzymes

Link: http://www.hmdb.ca/metabolites/HMDB54553
Set type: metabolite
Association: protein-metabolite associations by manual literature curation
Measurement: association by literature curation

Genes (34):
APOA1, APOA4, APOA5, APOB, APOC3, APOE, CD36, CEL, CES1, CETP, CPT1A, CPT1B, CPT2, DGAT1, DGAT2, LIPA, LIPC, LIPE, LIPF, LIPG, LPL, MGLL, MOGAT1, MOGAT2, MOGAT3,
MTTP, P4HB, PLB1, PNLIP, PNLIPRP1, PNLIPRP2, PNPLA3, PNPLA4, SLC27A1
